Organism: Rattus norvegicus
Source: Gene Ontology annotations
Aspect: molecular function
Evidence codes: IBA biological aspect of ancestor; IDA direct assay; IEA electronic annotation; IPI physical interaction; ISO sequence orthology; ISS sequence or structural similarity

Genes annotated directly (27):
- Src (SRC proto-oncogene, non-receptor tyrosine kinase): enables, IPI with Esr1 PMID:14751567
- Rnf4 (ring finger protein 4): enables, IPI with RGD:10551 PMID:9710597
- Pias2 (protein inhibitor of activated STAT, 2): enables, IPI with RGD:69213, RGD:736559 PMID:11117529
- Srarp (steroid receptor associated and regulated protein): enables, IBA; ISO
- Isl1 (ISL LIM homeobox 1): enables, IDA PMID:11043578
- Ppargc1a (PPARG coactivator 1 alpha): enables, IPI with Esr1 PMID:18511507
- Pcna (proliferating cell nuclear antigen): enables, IPI with Esr2 PMID:19683557
- Ncoa6: enables, IPI with RGD:736559 PMID:10866662
- Fus (Fus RNA binding protein): enables, IDA PMID:9440806
- Dnmt1 (DNA methyltransferase 1): enables, IPI with Esr2 PMID:19683557
- Dnaaf4 (dynein axonemal assembly factor 4): enables, IDA PMID:19423554; IBA; ISO
- Ncoa1: enables, IPI with Esr1 PMID:19460436; IPI with Esr2 PMID:19460436; IEA; ISO
- Hsd17b10 (hydroxysteroid (17-beta) dehydrogenase 10): enables, IPI with Esr1 PMID:19422801
- Pparg (peroxisome proliferator-activated receptor gamma): enables, IPI with Esr2 PMID:20689342
- Lrrc15 (leucine rich repeat containing 15): enables, IPI with Esr1 PMID:18948402
- Parp1 (poly (ADP-ribose) polymerase 1): enables, IPI with Esr1 PMID:23493398
- Psmc3ip (PSMC3 interacting protein): enables, IDA PMID:11739747
- Grm1 (glutamate metabotropic receptor 1): enables, IPI with Esr1 PMID:18948402
- Pik3r1 (phosphoinositide-3-kinase regulatory subunit 1): enables, IPI with Esr1 PMID:16971528
- Ppid (peptidylprolyl isomerase D): enables, ISS
- Pagr1 (Paxip1-associated glutamate-rich protein 1): enables, IBA; ISO
- Zfp366 (zinc finger protein 366): enables, IBA; IEA; ISO
- Nrip1: enables, IPI with Esr1 PMID:19460436; IPI with Esr2 PMID:19460436; IBA; ISO
- Ncor1: enables, IPI with Esr1 PMID:19460436; IPI with Esr2 PMID:19460436
- Ncoa3: enables, IPI with Esr1 PMID:11818503
- Arrb1 (arrestin, beta 1): enables, IPI with Esr1 PMID:19339617
- Ncoa2: enables, IPI with RGD:69213 PMID:20678994; IPI with RGD:736559 PMID:20678994

Genes annotated directly: enables, ISO (16):
Lef1 Taf10 Esr1 Trip4 Wbp2 Nsd1 Arid5a Nkx3-1 Ctnnb1 Foxl2 Dcaf1 Padi2 Prmt2 Strn Ppargc1b Tacc1

Genes annotated directly: enables, IEA; ISO (9):
- Ccdc62 (coiled-coil domain containing 62)
- Cnot1 (CCR4-NOT transcription complex, subunit 1)
- Dcaf13 (DDB1 and CUL4 associated factor 13)
- Ddx54 (DEAD-box helicase 54)
- Lats1 (large tumor suppressor kinase 1)
- Lcor
- Med1 (mediator complex subunit 1)
- Mms19 (MMS19 cytosolic iron-sulfur assembly component)
- Wipi1 (WD repeat domain, phosphoinositide interacting 1)

GO term: nuclear estrogen receptor binding
Binding to a nuclear estrogen receptor.
Identifier: GO:0030331
Parent terms: is a nuclear receptor binding
